hypercalciuria
Homo sapiens, Harmonizome dataset GeneRIF Biological Term Annotations

Set type: biological term
Association: gene-biological term associations from literature-supported statements describing functions of genes
Measurement: association by literature curation

Genes (18):
- AQP2 (aquaporin 2)
- CASR (calcium sensing receptor)
- CLCN5 (Cl-/H+ antiporter 5)
- CLDN16 (claudin 16)
- CLDN19 (claudin 19)
- CYP24A1 (cytochrome P450 family 24 subfamily A member 1)
- EDN1 (endothelin 1)
- MT-ND4L (mitochondrially encoded NADH 4L dehydrogenase)
- SLC26A6 (solute carrier family 26 member 6)
- SLC2A2 (solute carrier family 2 member 2)
- SLC34A1 (solute carrier family 34 member 1)
- SLC34A3 (solute carrier family 34 member 3)
- SOST (sclerostin)
- TNFSF11 (TNF superfamily member 11)
- TRPV5 (transient receptor potential cation channel subfamily V member 5)
- TRPV6 (transient receptor potential cation channel subfamily V member 6)
- VDR (vitamin D receptor)
- WNK4 (WNK lysine deficient protein kinase 4)
